Organism: Homo sapiens
Source: Harmonizome dataset GeneRIF Biological Term Annotations
Set type: biological term
Association: gene-biological term associations from literature-supported statements describing functions of genes
Measurement: association by literature curation

Genes (10):
TRA, COL4A3, COL4A5, COL4A4, CX3CL1, ENAH, CX3CR1, MYH6, NPHS2, COL4A1

Gene list: hematuria
The presence of blood in the urine. Hematuria may be gross hematuria (visible to the naked eye) or microscopic hematuria (detected by dipstick or microscopic examination of the urine). (Human Phenotype Ontology, HP_0000790)
